GO term: ribonuclease T2 activity
Species: Canis lupus familiaris
Database: Gene Ontology annotations
Description: Catalysis of the reaction: a ribonucleotidyl-ribonucleotide-RNA + H2O = a 3'-end 3'-phospho-ribonucleotide-RNA + a 5'-end dephospho-ribonucleoside-RNA + H+. This reaction is a two-stage endonucleolytic cleavage to nucleoside 3'-phosphates and 3'-phosphooligonucleotides with 2',3'-cyclic phosphate intermediates.
Identifier: GO:0033897
Synonyms: acid ribonuclease activity; acid RNase activity; base-non-specific ribonuclease activity; Escherichia coli ribonuclease I' ribonuclease PP2 activity; non-base specific ribonuclease activity; nonbase-specific RNase activity
Parent terms: is a RNA endonuclease activity; is a phosphorus-oxygen lyase activity
Aspect: molecular function
Evidence codes: IEA electronic annotation

Genes annotated directly (1):
- RNASET2 (ribonuclease T2): enables, IEA
